Organism: Drosophila melanogaster
Source: FlyEnrichr library GO Biological Process 2018
Set type: genes annotated to a Gene Ontology biological process

Genes (11):
- CG17807 (uncharacterized protein)
- CG18528 (uncharacterized protein)
- CG3021 (uncharacterized protein)
- CG4610 (uncharacterized protein)
- Ctu1 (Cytosolic thiouridylase subunit 1)
- Ctu2 (Cytosolic thiouridylase subunit 2)
- Dph3 (Diphthamide biosynthesis 3)
- Dph4 (Diphthamide biosynthesis 4)
- Elp3 (Elongator complex protein 3)
- fid (fire dancer)
- Uba4 (Ubiquitin-like activating enzyme 4)

Set: tRNA wobble uridine modification (GO:0002098)
